Curated Gene Ontology annotations of one organism
Evidence codes: ISS sequence or structural similarity

mitochondrial inner membrane (cellular component, GO:0005743)
- MT-CYB (Cytochrome b): located in, ISS

Organism: Chilabothrus fordii
